Organism: Homo sapiens
Source: Harmonizome dataset HMDB Metabolites of Enzymes
Set type: metabolite
Association: protein-metabolite associations by manual literature curation
Measurement: association by literature curation

Genes (34):
- APOA1 (apolipoprotein A1)
- APOA4 (apolipoprotein A4)
- APOA5 (apolipoprotein A5)
- APOB (apolipoprotein B)
- APOC3 (apolipoprotein C3)
- APOE (apolipoprotein E)
- CD36 (CD36 molecule (CD36 blood group))
- CEL (carboxyl ester lipase)
- CES1 (carboxylesterase 1)
- CETP (cholesteryl ester transfer protein)
- CPT1A (carnitine palmitoyltransferase 1A)
- CPT1B (carnitine palmitoyltransferase 1B)
- CPT2 (carnitine palmitoyltransferase 2)
- DGAT1 (diacylglycerol O-acyltransferase 1)
- DGAT2 (diacylglycerol O-acyltransferase 2)
- LIPA (lipase A, lysosomal acid type)
- LIPC (lipase C, hepatic type)
- LIPE (lipase E, hormone sensitive type)
- LIPF (lipase F, gastric type)
- LIPG (lipase G, endothelial type)
- LPL (lipoprotein lipase)
- MGLL (monoglyceride lipase)
- MOGAT1 (monoacylglycerol O-acyltransferase 1)
- MOGAT2 (monoacylglycerol O-acyltransferase 2)
- MOGAT3 (monoacylglycerol O-acyltransferase 3)
- MTTP (microsomal triglyceride transfer protein)
- P4HB (prolyl 4-hydroxylase subunit beta)
- PLB1 (phospholipase B1)
- PNLIP (pancreatic lipase)
- PNLIPRP1 (pancreatic lipase related protein 1)
- PNLIPRP2 (pancreatic lipase related protein 2 (gene/pseudogene))
- PNPLA3 (patatin like domain 3, 1-acylglycerol-3-phosphate O-acyltransferase)
- PNPLA4 (patatin like domain 4, phospholipase and triacylglycerol lipase)
- SLC27A1 (solute carrier family 27 member 1)

Gene set: TG(22:4(7Z,10Z,13Z,16Z)/20:4(5Z,8Z,11Z,14Z)/20:5(5Z,8Z,11Z,14Z,17Z))
Link: http://www.hmdb.ca/metabolites/HMDB54816
